Organism: Homo sapiens
Source: miEAA, miRWalk GO mature

microRNAs (12):
hsa-miR-106a-5p, hsa-miR-148b-3p, hsa-miR-21-5p, hsa-miR-29a-3p, hsa-miR-29b-3p, hsa-miR-320a-3p, hsa-miR-320c, hsa-miR-335-5p, hsa-miR-484, hsa-miR-769-3p, hsa-miR-92a-3p, hsa-miR-93-5p

microRNA set: GO0060272 embryonic skeletal joint morphogenesis
